erythroid cell
Mus musculus, TISSUES (Jensen lab), knowledge channel; confidence from 1 to 5

Cell that will give rise to erythrocytes.

Identifier: BTO:0002731
Parent terms: is a hematopoietic cell
Aspect: BrendaTissueOBO

Genes annotated directly (1):
- Hba-x (hemoglobin X, alpha-like embryonic chain in Hba complex): confidence 4, UniProtKB-RC
